Organism: Homo sapiens
Source: Harmonizome dataset PFOCR Pathway Figure Associations 2024
Set type: pathway
Association: protein-pathway associations extracted from figures in published literature
Measurement: association by literature curation

Genes (16):
ACAT1, ASNS, BATF, CREB3, DBP, ERN1, HERPUD1, MCFD2, MDH2, MTHFD2, NFIL3, SRPRA, SSR2, TMBIM6, VAMP3, XBP1

Gene list: PMC2723760__F4
HERPUD1 Ingenuity Pathway Analysis illustrates interactions between indicated proteins (Pathway Figure Optical Character Recognition, )
Study: PMC2723760
Link: https://pfocr.wikipathways.org/figures/PMC2723760__F4.html
